# KAT5-22196727

Organism: Mus musculus
Source: Enrichr library ESCAPE
Set type: gene sets from embryonic stem cell studies: binding targets, perturbation responses, interactions and screen hits
Resource: http://www.maayanlab.net/ESCAPE/

Up-regulated or higher (54):
1110002L01Rik, 4930555G01Rik, AA409316, Aldoart2, Arhgap19, Arid1b, Arl8a, Bahcc1, Cbx6, Ccnd1, Cdk2, Cfhr1, Dusp16, Efs, Eif2ak4, Firre, Foxq1, Fubp1, Gcnt1, Hapstr1, Hoxc5, Inpp5d, Kat5, Kctd15, Klhl42,
LOC219180, LOC382448, LOC433882, LOC622675, LOC627004, LOC627563, LOC634881, LOC635992, LOC664813, LOC674254, Mex3a, Msl1, Mta3, Mag, Mtcl2, Nkx6-3, Phlda2, Ppargc1b, Ppp3r1, Rusc1, Sgk2, Slc25a37, Slc38a1, Smad3, Tfap2c,
Pex1, Zfp266, Zfp553, Zmat3

Down-regulated or lower (269):
Vmn1r227, Marchf1, Dync1i1, Clca1, Zpbp2, Pramel7, LOC666048, Acer1, Cited4, Cers4, Cd163, Insc, Speer6-ps1, Spdye4b, Arg2, Defa29, Rnd1, Bhlhe23, Usp17lb, Rexo1, Msln, Kctd12, 2210409E12Rik, BC032203, Tfcp2,
Slc6a8, Eif1a, Sp110, Gsdma, Rdh1, Krtap5-4, Aldh1a2, Meox2, Cfh, Tspan1, Pramel6, LOC671950, Dcc, Casp4, Adgrl3, Cpm, Fgf1, Ipmk, Ino80, LOC435616, LOC667335, LOC629147, H2bc4, Or1e1, AF067063,
Ercc4, Usp17la, Tcstv3, Cacna1s, Nat8f2, MGC58177, MRG1, Tcstv1a, Oas1e, Abca14, Krt71, Ckmt1, Lonrf3, Nelfa, Pramel48, Os9, LOC544881, Or10a5, Sapcd1, Zscan4c, Ltb, LOC545342, Smpd3, Ift70b, Cep57l1,
Rnf20, Ulk4, Strip2, E330037M01Rik, 1700010D01Rik, Tacr3, Tgfbi, Sp140l2, Timp3, Tcp11l2, Lrrn1, 4930486L24Rik, Cypt3, AA986860, Rhbdl2, Spz1, Hoxd10, Dll1, Chrm3, Apol7a, Pts, Acadvl, Morn5, Limch1, Pdlim3,
Calb1, Tdpoz1, LOC434459, Tmed3, Teddm3, Id4, Or1e30, S100a14, Grem1, A430060F13Rik, Isoc2b, Pbp2, Smim48, LOC666415, Sh3kbp1, Id3, Lhx5, AU018829, Pdgfrl, Dnah12, Dennd4c, Krt23, Exoc3l, Ryr3, Platr26,
Dock9, Ackr5, Clu, Glrx, Defb13, Adcy2, Sftpd, Speer5-ps1, Eef1d, H1f2, Pramel52-ps, Lonp2, Mcm9, Neto2, Fbp1, Cab39, Elavl3, Pramel39-ps, BC003993, C2cd4b, Hspa1a, LOC665756, LOC434689, Fam181b, LOC435337,
Cst7, H4c9, Vstm5, LOC619649, E130202H07Rik, 5031410I06Rik, BC061237, Atpsckmt, Rxrg, LOC627520, Speer4cos, 4930579C12Rik, Slc35f1, Krtap4-13, Rarres1, P4ha2, Cpb2, Lgals6, Gpd1, 1700057H21Rik, Adamts8, Scamp1, Gabra1, Echdc3, Crct1,
Ung, Dhh, Or8b35, Or6c217, Ceacam19, Bicc1, Arhgef26, Stox1, Tpo, Krtap5-1, Susd3, BB114266, Thsd1, 1700052K11Rik, Abra, Cited1, Inpp4b, Or10al4, Guca1a, Dgat2, Phactr3, Chst7, Ripk3, Ecm2, Csrnp3,
0610005C13Rik, Rcsd1, Adipoq, Myo18b, Anxa10, Speer4d, Akr1c18, LOC545136, Or8b57, Hdc, LOC625240, LOC668212, Muc17, Ankrd22, BC061212, Dio3, Terc, Serpinb1a, Usp17lc, BC035295, Pcdh8, Tesc, Sp4, Ddr2, Spdye4a,
Msantd5f1, Cyp2s1, Zfp451, AI449441, H60a, Lgals4, A530040E14Rik, Ttc39c, Ddit4l, Zfp352, Ca3, Zfp560, Pgcka1, Spink2, Rassf9, Grm5, Efhb, Chga, Sp140l1, Slc6a12, Ccl3, Csf2rb, 1700049E17Rik1, Pcnx2, Antxr1,
Nub1, Oas1d, BC051244, LOC666185, Spesp1, Marveld1, RP23-289L21.1, MGL1, Adh7, Igh-VJ558, Rigi, Cfap52, Fxyd4, Slc1a1, Mgll, Evx1, Ppp1r2-ps7, Tbc1d12, Slc23a3

Study: PMID:22196727
